L-glutamate N-acetyltransferase activity, acting on acetyl-L-ornithine as donor
Candida albicans SC5314, Gene Ontology annotations

Catalysis of the reaction: N2-acetyl-L-ornithine + L-glutamate = N-acetyl-L-glutamate + L-ornithine.

Identifier: GO:0004358
Synonyms: 2-N-acetyl-L-ornithine:L-glutamate N-acetyltransferase activity; acetyl-L-glutamate:acetyl-L-ornithine transacetylase activity; acetylglutamate-acetylornithine transacetylase activity; acetylglutamic-acetylornithine transacetylase activity; acetylornithine glutamate acetyltransferase activity; alpha-N-acetyl-L-ornithine:L-glutamate N-acetyltransferase activity
Parent terms: is a L-amino-acid N-acetyltransferase activity
Aspect: molecular function
Evidence codes: IEA electronic annotation

Genes annotated directly (1):
- ECM42 (glutamate N-acetyltransferase): enables, IEA
